positive regulation of mRNA catabolic process
Homo sapiens, Harmonizome dataset GO Biological Process Annotations 2023

Any process that increases the rate, frequency, or extent of a mRNA catabolic process, the chemical reactions and pathways resulting in the breakdown of RNA, ribonucleic acid, one of the two main type of nucleic acid, consisting of a long, unbranched macromolecule formed from ribonucleotides joined in 3',5'-phosphodiester linkage. (Gene Ontology, GO_0061014)

Link: http://amigo.geneontology.org/amigo/term/GO_0061014
Set type: biological process
Association: gene-biological process associations from curated gene annotations
Measurement: association by literature curation

Genes (46):
AGO2 BTG2 CELF1 CNOT1 CNOT7 CNOT8 CPEB3 DHX36 EIF4ENIF1 FTO FXR1 FXR2 GIGYF2 GTPBP1 KHSRP METTL14 METTL16 METTL3 MEX3D MOV10 NANOS1 NANOS2 NANOS3 PABPC1 PNPT1
POLR2G PRR5L PUM1 RBM24 RIDA ROCK1 ROCK2 TNRC6A TNRC6B TNRC6C TOB1 TTC5 UPF1 YTHDF1 YTHDF2 YTHDF3 ZC3H12A ZC3HAV1 ZFP36 ZFP36L1 ZFP36L2
